# Familial gastric type 1 neuroendocrine tumor

Organism: Homo sapiens
Source: Orphanet rare diseases and associated genes

A rare neoplastic disease characterized by occurrence of atypical and aggressive gastric type 1 neuroendocrine tumors (NET) in early adulthood. The tumors often show nodal infiltration requiring total gastrectomy. Synchronous gastric adenocarcinoma has also been reported. Patients present high serum gastrin concentrations and iron-deficiency anemia (rather than megaloblastic anemia, which is a typical feature in patients with sporadic gastric type 1 NET, where the tumor usually arises on the background of autoimmune atrophic gastritis).

Associated genes (1):
- ATP4A (ATPase H+/K+ transporting subunit alpha): disease-causing germline mutation(s), PMID:25678551

Identifier: ORPHA:464756
Parent terms: is a Rare epithelial tumor of stomach
